Organism: Homo sapiens
Source: Harmonizome dataset GO Biological Process Annotations 2025
Set type: biological process
Association: gene-biological process associations from curated gene annotations
Measurement: association by literature curation

Genes (184):
PIM2 CDK16 PRR5L DAOA AMBRA1 PYHIN1 TRAF7 NPRL2 AXIN1 SGTA MOV10 LIN28B MTDH CDKN1B VGLL4 ENDOG DHRSX TRIM21 SVIP ATG7 PLEKHF1 PHKA1 EGLN2 APOA2 RAB7A
PIK3C2A PRICKLE1 PRKN TTC5 CNOT7 RDX ASB11 ASB9 GPC3 CUL4A LAPTM5 NDUFA13 RNF41 PROC ORMDL3 ATG101 BCAP31 APOA5 DAB2IP ZSWIM8 DEPTOR SCT IDE CLU GRSF1
FAF1 STK11 WNT5A VCP TGFB1I1 CNOT1 TICAM1 TRIM65 IFNB1 BAD C4BPB IRGM OAZ3 UBXN2A PTK2 CNOT8 SORL1 PPP2R3A LRRK2 RB1CC1 ZC3H18 SNCA UPF1 CSNK2A3 CPAMD8
TIPARP PRKD1 CSNK2A2 TNFSF12 ANGPTL3 TRIM32 DTX3L DACT1 GTPBP1 ROCK1 ZC3H12A DCAF1 RBX1 ATG13 DEPDC5 ATXN3 SLC35D3 SMURF1 FOXO3 RHBDD1 NPRL3 TP53INP1 USP20 TRIM23 GSK3B
VPS28 BNIP3 TNF MID2 ATG2A EZR IRGQ DXO ULK1 NFE2L2 MSN ACTN3 TNFAIP3 TRIM8 PRKAA1 SEC22B HAMP HSP90AA1 VPS11 C4BPA TBK1 OPTN PNPT1 SNF8 TRIM22
OAZ1 ITCH VSIR CLSTN3 IKBKG OAZ2 CREBRF NSF KHSRP PRKAA2 FOXO1 TMEM59 TPCN1 STX5 L3MBTL3 ASB5 GSK3A ATF6 NKD1 CCDC22 CAV3 BARD1 SH3GLB1 PTEN PHKG2
AMER1 ZNF268 PLK2 PIK3CB XBP1 ZC3HAV1 PTPN1 DTL UFL1 IFNG SUPV3L1 DCN RNF152 MTOR HMGB1 BECN1 SETD2 CDK5RAP3 TFEB FLCN NEDD4 HERPUD1 UBR4 SQSTM1 IL1B
CCNY DAPK1 MEFV RNF139 FBXW7 KAT5 DDB1 SH3BP4 VPS35

Gene list: positive regulation of catabolic process
Any process that activates or increases the frequency, rate or extent of the chemical reactions and pathways resulting in the breakdown of substances. (Gene Ontology, GO_0009896)
Link: http://amigo.geneontology.org/amigo/term/GO:0009896
